decreased mast cell number
Mus musculus (genes given as human orthologs), Harmonizome dataset MPO Gene-Phenotype Associations

fewer than expected number of the cells that are found in almost all tissues, containing numerous basophilic granules and capable of releasing large amounts of histamine and heparin upon activation (Mammalian Phenotype Ontology, MP_0000336)

Link: http://www.informatics.jax.org/searches/Phat.cgi?id=MP:0000336
Set type: phenotype
Association: gene-phenotype associations from phenotyping studies of knockout mice
Measurement: association by various assays depending on phenotype

Genes (17):
C3, CCR1, CD44, CPA3, GAB2, HDC, ITGB7, KIT, KITLG, MAP3K14, MITF, NDST2, NFATC2IP, SELE, SELP, SRGN, STAT5A
